PMC6461666-41598 2019 42445 MOESM2 ESM.xlsx-DYRK1A AbC1 IgG Rep1-Gene Symbol DYRK1A
Homo sapiens, Enrichr library Rummagene kinases

Study: PMC6461666
Set type: gene sets mined from supplementary tables of open-access papers
Resource: https://rummagene.com/

Genes (179):
EEF1A1P5, ATAD3A, FARSA, RPS24, RPL28, HSPB1, RBM14-RBM4, CALU, DCAF7, CAPRIN1, ENO1, SLC25A5, RPL8, UBAP2, HNRNPA1L2, PDLIM7, KHDRBS1, AHNAK, IDO1, RTRAF, RACK1, PLEC, RCN1, NSUN2, LRRC36,
YWHAZ, SEC16A, H1-2, RBM14, RPL23A, MYL12A, RPL21, RPS14, YLPM1, THRAP3, DES, HNRNPA2B1, BCLAF1, RPS3A, CTTN, YWHAQ, MYL12B, SERPINH1, HNRNPCL4, ATP5F1B, DDX17, PRDX1, RPL17, HNRNPF, FLNA,
EEF1A1, TUFM, RPS13, EWSR1, G3BP2, RPL27A, RPL7A, RPS27L, PDLIM5, MCM7, HSP90AA4P, TUBA1C, RCN2, POLDIP3, RPL18A, PABPC4, RPS29, RBMX, TROAP, MCC, RPL11, RPS27, HSPA5, RPL6, RPS16,
TUBB, ACLY, RPL13, GLCCI1, ATP5F1A, C1QBP, RPL13A, CCT5, LDHA, RPS8, RPS4X, HSPA9, NUMA1, SRRM2, H2AC12, HNRNPUL1, GAPDH, KIAA1217, RPS3, RPL15, TAF15, PABPC3, BAG3, TUBB2A, TUBA4A,
RPL7, GRN, RPL18, RPLP2, HNRNPC, H2AC8, RPL10A, CPS1, H2BC13, PKM, DDX5, RPS6, HSP90AA1, DDX3X, HSP90AB3P, HNRNPA1L3, XRCC5, FGB, HNRNPK, RPS17, RBMXL2, XRCC6, LDHB, TUBB4B, H2AC4,
HNRNPH1, EPPK1, LMNA, DYRK1A, FAM53C, HNRNPU, TUBB6, CFL1, ERH, HNRNPCL1, YBX1, GSPT1, RPS18, RPS2, RPL24, PGAM5, CAD, EMD, EIF4A1, NONO, CLTC, ACTB, TFG, SEC13, HSPA1A,
SFPQ, HNRNPA1, HSP90AB1, ACTC1, RNF169, RPL14, ATAD3C, RPL3, RPS15, RPL32, SACK1H, HSPA8, BANF1, YWHAG, RPS11, ATAD3B, PABPC1, RPL19, FUS, YWHAE, DSP, HNRNPM, YBX3, MAP1B, TNS3,
RPL4, HNRNPCL2, MYH9, VIM
